# epsilon DNA polymerase complex

Organism: Macaca mulatta
Source: Gene Ontology annotations
Aspect: cellular component
Evidence codes: IBA biological aspect of ancestor; IEA electronic annotation

A heterotetrameric DNA polymerase complex that catalyzes processive DNA synthesis in the absence of PCNA, but is further stimulated in the presence of PCNA. The complex contains a large catalytic subunit and three small subunits, and is best characterized in Saccharomyces, in which the subunits are named Pol2p, Dpb2p, Dpb3p, and Dpb4p. Some evidence suggests that DNA polymerase epsilon is the leading strand polymerase; it is also involved in nucleotide-excision repair and mismatch repair.

Genes annotated directly: part of, IBA; IEA (4):
POLE2 POLE3 POLE POLE4

Identifier: GO:0008622
Synonyms: DNA polymerase epsilon complex
Parent terms: is a DNA polymerase complex; is a nuclear protein-containing complex; part of nuclear chromosome
